Disease: Childhood Neuroblastoma
Species: Homo sapiens
Database: DisGeNET, all sources
UMLS: C4086165
Class: Neoplastic Process

Score 0.1 to 0.3 (127):
ACTB, ADAM10, PARP1, AKT1, ALK, APOE, APP, ASCL1, BARD1, CCND1, BCL2, BDNF, BRAF, CASP3, CASP8, CASR, CAT, CD44, CDK4, CDKN1B, CDKN2A, CHGA, CLU, CRK, MAPK14,
CTNNB1, DDX1, E2F1, EGFR, EGR1, ENO2, EPAS1, EPHB2, ESR1, FGF2, FGFR1, FOXO3, MTOR, GABPA, GDNF, GLI1, GRP, HTT, HIF1A, HMOX1, HSPA4, HTC2, IFNG, IGF1, IGF1R,
IGF2, IL1B, IL2, IL6, LMO1, MAOA, MAPT, MDM2, MMP2, MMP9, ABCC1, MYC, MYCN, NCAM1, NF1, NFE2L2, NGF, NGFR, NME1, NPY, NRAS, NTRK1, NTRK2, ODC1, OPRM1,
ABCB1, PIK3CA, PIK3CB, PIK3CD, PIK3CG, MAPK1, MAPK3, MAP2K7, PRNP, PSEN1, PTEN, PTGS2, RET, ROS1, SLC6A3, SNCA, SOD1, SST, STAT3, AURKA, TGM2, TH, TNF, TP53, TP73,
TPM3, VEGFA, VIP, CXCR4, AIMP2, TNFSF10, PHOX2B, GRAP2, DGCR2, ABCB6, AHSA1, RASSF1, CHP1, TBC1D9, SIRT1, TARDBP, BACE1, RNF19A, CHD5, POLDIP2, HDAC8, PINK1, ARHGAP24, LRRK2, LIN28B,
MIR34A, H3P10

Score below 0.1, mostly text-mined (2292):
ADCYAP1, APRT, AR, ATRX, CASP9, CREB1, CUX1, EPHA3, EWSR1, GRPR, HFE, MFAP1, ATXN3, MME, MPZ, NBL1, PCNA, PPARG, MPHOSPH6, RHOV, ATM, CASP1, CD34, CDK2, CDKN1A,
EPO, EZH2, GAPDH, GSK3B, LGALS1, MCL1, PTPN11, RARA, REST, CXCL12, SLC6A2, SSTR2, TCF3, TERT, TGFB1, TTR, KHSRP, ABCC3, PROM1, MYCNOS, CIB1, CASZ1, NBPF1, MICOS10-NBL1, ACHE,
ARR3, BMI1, CHEK1, DCC, DCX, EGF, EPHB6, FOS, GAP43, HCLS1, HPR, HSPB1, IFNA1, IFNA13, IFNB1, IGFBP2, IL2RB, CXCL8, MDK, MECP2, OPRL1, MAP2K1, PSEN2, SMS, SOX2,
SPARC, TNFRSF1B, VIM, MBD2, NUMBL, NR1I3, PSIP1, CAMTA1, SIGLEC7, BBC3, CD274, CHPT1, DHDDS, ALB, ATF4, B2M, CRMP1, CXADR, DBH, DDC, DDIT3, FN1, GATA3, HGF, HLA-C,
HMGB1, HOXC9, HRAS, HSPA5, STMN1, MARCKS, MDM4, MMP14, MSH3, NOS1, P2RX7, PARN, PDYN, PNOC, PRKAR1A, PRKCA, MAPK8, PTPRC, RARB, CCL2, SMN1, SMN2, SPG7, SRC, TLR3,
TRPM2, NRP1, TRIM13, PPARGC1A, KDM1A, NBAS, MARCKSL1, WLS, CASC15, MIR137, CXADRP1, ADRB2, FAS, FASLG, CALCR, CALR, CDC42, CDK6, CTAG1B, DECR1, DES, NQO1, ATN1, XRCC6, GSTP1,
HDAC1, HPRT1, HSPB2, ITIH4, JUN, KIT, LGALS3, LMNA, MAX, CD46, MEIS1, MAP3K5, CD99, MT-CO2, MYB, NAGLU, NOTCH1, NRF1, PENK, PLAT, PLK1, POU5F1, PPARA, PREP, S100B,
SCN7A, SDHB, SKP2, VAV1, DLK1, SQSTM1, HSPB3, NDRG1, KHDRBS1, SNHG1, CADM1, NBPF14, HPGDS, SGSM3, GAL, MZB1, HHAT, DIABLO, DNER, CTAG1A, MIR21, MIR17HG, POU5F1P3, POU5F1P4, AHR,
AKT2, BIN1, ANG, ANXA5, APAF1, BIRC5, CALM1, CALM2, CALM3, CCK, KRIT1, CD80, CDK5, CDKN1C, CCR6, CTSD, DFFA, DPYSL2, PTK2B, FOSB, GJA1, GLI2, GTF2H1, HDAC2, HMGA1,
HNF4A, HOXD@, HES1, HSP90AA1, ICAM1, IFI27, IGFBP5, IGFBP6, INSM1, ISL1, JUNB, JUND, KDR, KRAS, LEP, LRP1, MET, KITLG, MYBL2, NTF3, NTRK3, PAWR, PIM1, PLA2G1B, POU4F2,
PPT1, PRKCB, PSMD9, PTK2, PTPRA, ROCK1, SYP, TACR1, TFRC, UBE2N, UCHL1, VTN, YWHAZ, ZBTB17, NR4A3, TP63, BECN1, TNFRSF25, TNFRSF10D, AURKB, PTGES, HDAC9, HDAC6, DNM1L, UBE4B,
ZNRD2, DCTN6, NES, PNPLA6, IL24, KIF1B, DICER1, SMUG1, NUP62, B3GAT1, TMED7, DCTN4, TRPM7, NGB, CAMKMT, CD276, SESN2, HDAC10, SLC25A21, PRRT2, PLB1, TICAM2, MALAT1, TMED7-TICAM2, SNHG16,
MTCO2P12, H3P23, ADCYAP1R1, ADM, ADRB3, ANXA2, XIAP, APLP1, PHOX2A, AXL, BCHE, CASP2, RUNX3, CCND2, CD9, CD38, CDKN2B, CENPE, CLN3, CCR5, CNR1, KLF6, CRABP2, CREBBP, CRH,
CSF2, CSF3, CTLA4, DUSP2, ECE1, EDNRB, EFNB2, EFNB3, EPHA2, EMP3, ERBB2, ERBB4, ETS1, FGF13, FOXM1, FLT1, FLT3, FUS, B4GALNT1, GPC3, GLP1R, MCHR1, GRB2, GRN, NR3C1,
GSR, HLA-A, HNRNPA1, HOXD13, HSPA8, HTR2A, IDE, IL15, ING1, ITGA2, KCNH2, KIR3DL1, KNG1, L1CAM, RPSA, LDHA, MXD1, SMAD2, SMAD4, MAGEA1, MAGEA3, MAP2, MEIS2, MIF, MNAT1,
MSX1, MYCL, NUBP1, NEUROD1, NF2, NHLH2, NME2, NPY2R, PEBP1, PAEP, PAX3, PBX1, PDGFRB, PLA2G2A, POU4F1, PPARD, MAPK7, RELN, PTHLH, RAC1, RBM3, S100A4, S100A6, SFRP1, ITSN1,
SLC6A8, SLC19A1, SNAP25, SOD2, SPTBN1, SYN1, TAC1, ADAM17, TBX2, PRDX2, THY1, TIMP2, TRH, TXN, UTRN, VHL, WT1, PRDM2, ARID1A, PLA2G6, PPM1D, ELP1, DENR, PSMG1, CES2,
TRPA1, NOL3, PIAS2, KLF4, SLIT2, ABCG2, MVP, BCL2L11, OPTN, ABCC4, RACK1, PDLIM5, TRIM16, CD226, HPSE, NPFFR2, RALBP1, RAB40B, CHEK2, PARK7, KLRK1, DKK1, CIC, SLC44A1, DAPK2,
PRDX5, GREM1, HIPK2, KCNIP3, NOX4, IL22, ZMYND10, WWOX, MEG3, LMO3, SLC12A9, ACKR3, CD248, NLN, IL21, WNK1, DUSP26, ZC3H12A, COASY, SRCIN1, MAGED4B, MTDH, FTMT, OPN4, SLCO6A1,
PRUNE2, GPC2, GSTK1, LINC01194, MIR146A, MIR181C, MIR186, MIR204, MIR205, MIR221, MIR34B, MIR338, NME1-NME2, MIR542, MAGED4, NBAT1, HOTAIR, MICA, KLRC4-KLRK1, COMMD3-BMI1, AADAC, ABCA2, ACAT1, ASIC2, ACO1,
GRK2, AGER, JAG1, NR0B1, AHCY, ALOX5, ALOX15, ANK2, ANXA1, APC, APLP2, ARG1, ARG2, ARRB2, ASPH, ZFHX3, ATR, KIF1A, AVP, BACH1, BAK1, BAX, BMP2, CACNA1C, CALCA,
CAMK4, CAST, CASP4, CASP10, SERPINH1, CD19, CD40LG, CD47, CD59, CD81, CDA, CDK1, CDK11B, CDK9, CDKN2C, CDKN3, CEBPA, CFL1, CHAT, CHGB, CHKA, CHRNA4, CNTF, COL11A2, SLC31A1,
CRYZ, CSK, CCN2, CTH, CTSL, CYP19A1, CYP26A1, DAB1, DCK, DHCR24, DLD, DLG4, DMBT1, DNASE1, RCAN1, E2F2, E2F3, S1PR1, EDN1, EDNRA, ELAVL4, ELK1, ENO1, EXTL1, FCGR3A,
FGF1, FHIT, FOXO1, FXN, FTH1, GCG, GH1, GLB1, GCLC, GRM8, HK2, HLA-B, HLA-G, HNRNPK, HOXB5, HOXD8, HSPA1A, HSPA1B, HSPA9, HSPD1, HTR1A, HTR1B, HTR2C, HTR4, TNC,
ID2, IFNA2, IGFBP3, IL4, IL7R, INCENP, INSRR, ITGA5, ITPR1, ITPR2, ITPR3, KCNJ2, KIR2DL2, KRT19, LDLR, LEPR, LGALS3BP, LIF, LIG1, MAOB, MAT1A, MATK, MCM7, MGMT, CIITA,
KMT2A, MUC1, MXI1, NAP1L1, NUCLEOLIN, NDN, NEFL, NEO1, NFE2L1, NFIC, NFKB1, NNAT, NOS2, NOTCH3, NPM1, SLC11A2, NRDC, YBX1, NT5E, P4HB, PAH, PAM, SERPINA5, PCSK1, PDCD1,
PIN1, PLA2G4A, PLXNA2, PML, POMC, PPP2R2B, PTPA, PRKDC, MAPK9, EIF2AK2, PRL, PROX1, PSMC5, PTBP1, PTCH1, PTN, PTPN1, PTPRD, PTPRF, PVALB, PXN, MOK, RAN, RAP1A, RARG,
PLAAT4, RELA, RGS4, RNPEP, SCN10A, SCT, CX3CL1, SEL1L, FBXW4, SKP1, SLC1A5, SLC2A1, SLC16A1, SMARCA4, SMARCB1, SP1, SPR, STAT5A, STAT5B, STK11, SYT1, TAT, TAFAZZIN, TBP, TFE3,
THBS1, TIAM1, TIMP1, NR2E1, TOP2B, TP53BP2, CRISP2, TRPC1, TWIST1, UBE3A, UCK2, VDAC1, VIPR1, TRPV1, WNT1, XK, SCG2, SCLC1, USP7, RASSF7, ST8SIA2, TAM, GATD3, MAD1L1, ULK1,
RGS5, CPZ, LMO4, LGR5, MADD, PEA15, TNFRSF10C, SUCLA2, GALR2, NRP2, CFLAR, HDAC3, ALDH1A2, NR1I2, ARHGEF7, SPHK1, F2RL3, SOCS3, PKMYT1, TMSB10, DCLK1, XPR1, UBE4A, NTN1, BAG3,
SNCAIP, MELK, MFN2, HDAC5, CHAF1A, EFS, CCT4, ARID3B, CTCF, CERS1, PLK4, CHL1, KDM5B, LILRB1, KCNQ1OT1, METAP2, TMSB15A, DEPP1, FAM107A, PRAF2, NLRP1, MMRN1, TPX2, ACIN1, ZNF423,
MCF2L2, SPART, KDM6B, ARC, FBXW11, NCSTN, ZFPM2, KCNH4, BRD4, PTPN22, AATF, PABPC1, FOXD3, FOXP1, DKK3, DISC1, RABGEF1, TMEM97, ERVW-1, TRAT1, LEF1, HSPA14, NT5C3A, DCDC2, SIRT6,
RAB6B, GDE1, RTEL1, SHC3, GDAP1, CYTL1, TERF2IP, SMOX, LRRN3, XAF1, PACC1, QRSL1, URGCP, DNAJC11, KDM3A, AJAP1, PCDHB@, PCNP, NDRG2, ARID1B, KIDINS220, LRRN1, CIP2A, TRIB3, PRUNE1,
NTN4, IFIH1, GORASP1, CERK, MAPKAP1, BIRC7, LIN28A, HAND2-AS1, COL18A1, MXD3, UCK1, RASSF5, DTNBP1, MEGF10, SPZ1, LINC00467, WNT3A, FRMD7, RSAD2, TP53INP1, NLRP3, KCNH8, UNC5D, PRICKLE1, FAM163A,
PDIK1L, SILC1, CLYBL, PRSS55, ZBTB38, PGP, TMSB15B, ZAR1, PWAR4, HES5, HAGLR, MIR106A, MIR107, MIR10A, MIR132, MIR149, MIR17, MIR184, MIR19B1, MIR20A, MIR200A, MIR214, MIR29B1, MIR29B2, MIR34C,
MIR93, MIAT, MIR335, MIR337, MIR380, MIR410, MIR497, MIR455, MIR487B, MIR421, MIR558, ATXN8, DNLZ, CD24, H3C9P, MIR2110, GATD3B, PERCC1, NAT1, ABCA1, ACADM, ASIC1, ACTG1, ACTN4, ACVRL1,
ACY1, ADCY2, ADH1A, ADH7, ADK, ADRA2A, AGRP, AGT, ALCAM, ALDH1A1, ALDH1A3, ALDOC, AKR1B1, ALOX12, ALPI, ALPP, ALX3, ANGPT2, APBB1, APBB2, APEH, APOA1, APOC1, APOD, KLK3,
ARF3, BMAL1, ARSA, ARSF, ASPA, ATF1, ATF3, ATP2B4, ATP7A, BAD, ADGRB1, BBS2, BCL2L2, BCR, BCS1L, BGLAP, BGN, BIK, BLK, BLM, BMP4, BMP6, BMPR2, BNIP3, BRCA1,
BSG, KLF9, BTK, TSPO, C1QBP, SERPING1, C5, C5AR1, MPPED2, CA1, CA2, CA8, CA9, CA11, CALB1, CAMK2B, CAMK2G, CAMP, CAPG, CAV1, RUNX2, RUNX1, CBS, CCNB1, CCNE1,
CCNG2, CCNT1, CD1A, CD4, CD8A, CD14, MS4A1, CD86, TNFRSF8, CD40, CD68, CDC6, CDC20, CDC25B, CDH1, CDH2, CDH5, CDH13, CDK7, CDKN2D, CDR1, CEACAM5, CEBPD, RCBTB2, CHM,
CHN1, CHN2, CHRNA3, CHRNA7, ERCC8, CLCN4, TPP1, CLTA, CLTC, CMA1, CMKLR1, CNN1, CNR2, COL5A2, COMT, CORT, COX8A, CPD, CRABP1, ATF2, CREM, CRHR1, CRKL, CRP, CRYAB,
CRYGC, CSF1, CSF1R, CSF3R, CSH1, CSH2, CSNK1E, VCAN, NCAN, CST3, CTBP2, CTNNA2, CTSB, CX3CR1, CYBB, CYLD, CYP2D6, CYP3A4, CYP3A5, DAP, DAPK1, DAPK3, DAXX, BRINP1, DCN,
GADD45A, DDT, DHX9, DFFB, DHPS, SEPTIN1, DIO3, DNAH8, DNM2, DNMT3B, DPP6, DPYS, DPYSL3, DRD2, DSC3, HBEGF, DTYMK, DUSP5, DUSP6, DVL1, DVL3, E2F4, E2F5, EBF1, TYMP,
LPAR1, EEF2, EGR2, EIF4G2, EIF5A, ELAVL2, ELF4, ENDOG, EPHB1, EPOR, ERBB3, ERCC1, ERCC4, ERCC5, ERCC6, ERN1, ESR2, ESRRA, ETFA, ETV1, ETV4, ETV5, EYA2, F2R, F2RL1,
F3, F9, F10, FABP7, BPTF, FCGR2A, FCGR3B, FCN2, FDXR, FGA, FGF6, FGF8, FGFR3, FGFR2, FGFR4, FH, FHL2, VEGFD, FKBP4, FLI1, MLANA, FLNB, FLT3LG, FLT4, FMR1,
FPR1, FRA2C, FRA14B, ACKR1, FYN, G6PC1, G6PD, GABRB2, GABRB3, GAD1, GART, GAS1, GATA2, GATA4, GBA1, GCH1, GCHFR, GCNT1, GDF1, GDF2, GEM, GFAP, GFRA2, GFRA3, GHRH,
CBLIF, GJA5, GJB2, GLC3B, GCLM, GLDC, GLI3, GLS, GLRX, GLUD2, GNAS, GNB2, GPM6A, FFAR1, GPX1, GRB10, RAPGEF1, GRIA2, GRM1, GRM2, GRM3, GRM5, PDIA3, GSTM1, GSTZ1,
MSH6, GUSB, GYPE, GUCY2D, H1-2, HAS3, HBB, HCFC1, HCRTR1, NRG1, HIC1, ZBTB48, MNX1, HLA-E, HNRNPC, TLX1, TLX2, HOXA7, HOXB@, HOXB1, HOXB2, HOXB3, HOXB4, HOXB6, HOXB7,
HOXB8, HOXB9, HOXC6, HOXD1, HOXD9, HP, HPCAL1, PRMT1, HSF1, HSPA2, HSPE1, HTR7, IAPP, IARS1, ICA1, ICAM2, ID3, IFIT2, IFNAR1, IFNAR2, IGFBP4, IGFBP7, IGHG3, RBPJ, IL1A,
IL2RA, IL3, IL6R, IL7, IL11, IL12A, IL12RB1, IL13, TNFRSF9, IL18, ILK, ING2, CXCL10, INSR, IRAK1, IREB2, IRF1, IRF2, IRS1, ITGA2B, ITGA3, ITGA4, ITGAV, EIF6, JAK2,
CD82, KCNJ3, KCNJ5, KIF3C, KIF5B, KLC1, KRT1, KRT6A, LAG3, LAMC2, LBR, LDHB, LDHC, LGALS4, LGALS7, LIFR, LIG3, LIG4, LIMK2, LNPEP, LTA, LYN, EPCAM, MAD2L1, SMAD7,
MAG, MAP1B, MAT2A, MAZ, MB, MCAM, RAB8A, MEN1, MFGE8, MGAT2, MGAT5, MGST1, MLF1, MOS, MPST, MRC1, MRE11, MSH2, MSI1, MSR1, MSRA, MT3, MTAP, MTHFR, MTR,
RNR2, MMUT, MYD88, GADD45B, MYO5A, MYO10, MYOG, PPP1R12A, NDUFV2, NEDD9, NEFH, NELL1, NELL2, NEUROG1, NFATC2, NFIA, NFIB, NFIX, NFYB, NHLH1, NKX2-2, NMB, NME3, NME4, NQO2,
NNMT, NOTCH2, NOVA2, PNP, NPC1, NPPA, NPTX2, NPY1R, NPY5R, NRGN, NSF, ROR1, ROR2, NTS, NUCB2, NUP98, NR4A2, OAZ1, OAZ2, OCA2, OGDH, OPRK1, OSM, OXA1L, OXT,
OXTR, P2RX1, P2RX3, P2RX4, P2RX5, P2RY1, P2RY2, P2RY4, P2RY6, PA2G4, PCSK6, PRDX1, SERPINE1, PRKN, PCDH7, PCMT1, PDGFA, PDGFRA, PDK1, ENPP2, PECAM1, PEG3, PER1, PEX14, PFKFB3,
PGF, PGK1, ABCB4, PHB1, SERPINE2, PIK3C2B, PIK3R1, PIK3R2, PIP, PITX3, PKNOX1, PMAIP1, PNMT, PPP2CA, PPP3CB, PPP3R1, PPP5C, PRB1, PRKAA1, PRKAA2, PRKAB1, PRKCE, PRKCI, MAPK10, PRPH,
PRPS1, LGMN, PSMD4, PTGDR, PTGER2, PTH1R, PTMA, PTMAP4, PTPN6, PTPN14, PVR, NECTIN1, PVT1, RAB1A, RAD51, RAD52, RAF1, RAG1, RAP1B, RAP2B, RARRES2, RASGRF1, RB1, RBBP4, RBL2,
REL, RENBP, RFC1, RFC2, RFX1, RGS2, RGS16, RHD, RHO, RMRP, RNH1, ROBO2, RORA, RORB, RP1, RPE65, RPS6KA3, RPS6KB1, RRBP1, RXRA, RXRB, RYR2, S100A1, S100A10, S100A12,
SAA1, SAA2, TSPAN31, ATXN2, SCN1A, SCNN1A, CCL5, CCL7, CCL18, CCL20, XCL1, SDC1, SDHA, SDHC, SDHD, SELE, SELP, SELPLG, MAP2K4, SET, SFPQ, SRSF1, SRSF3, SRSF6, SGCB,
SGK1, SHBG, SHC1, SHMT2, SIAH1, ST8SIA1, SIX1, SKIL, SLC1A1, SLC2A3, SLC3A2, SLC5A5, SLC6A4, SLC8A3, SLC11A1, SLC12A3, SLC18A1, SLC18A2, SLC25A1, SLPI, SNAI2, SMO, SNCB, SNRPN, SOD3,
SORL1, SOS1, SOX5, SOX9, SOX10, SP3, SPINK1, SPP1, SREBF1, SREBF2, SSBP1, SSR2, SSX2, SSX4, STAT1, STAT2, STAT4, STAU1, STIM1, CDKL5, SULT1C2, SYK, TAF2, TAF12, TAF13,
TAP1, TAP2, TAPBP, TBX5, TBXA2R, ELOC, TCF4, TCF7, ZEB1, TRBV20OR9-2, PPP1R11, TEAD4, TEK, TERF2, TFAP2B, TFAP2C, TFAP4, TGFA, TGFB2, TGFBR1, TGFBR3, THBS2, THPO, THRA, TIMP3,
NKX2-1, TLE1, TLR2, TLR4, TSPAN8, TMOD1, TMSB4X, TNFAIP1, TOP1, TPD52, TPH1, TPI1, HSP90B1, TRAF2, HSP90B2P, TRPC3, TSC1, TSC2, TXNRD1, TYMS, TYR, TYRP1, UBB, UBA7, UBE2I,
SUMO1, UCP2, UCP3, UQCRFS1, UVRAG, VCAM1, VDR, VGF, VIPR2, VRK2, WARS1, WAS, WEE1, WNT3, WNT5A, WNT7A, XBP1, XBP1P1, XIST, XPA, XPNPEP1, CNBP, MZF1, ZNF236, SLC30A3,
MAP3K12, MEMO1, LRP8, EVI5, BTG2, FZD5, SEMA3B, MANF, RAB7A, ST8SIA4, TFEB, GHS, MAFK, TFPI2, MROS, ADAM12, FOSL1, AAAS, HMGA2, NPRL3, MIA, GDF5, NRIP1, USP9X, H4C9,
AXIN2, BAP1, FZD1, FZD6, H4C1, H4C4, H4C6, H4C12, H4C11, H4C3, H4C8, H4C2, H4C5, H4C13, H4C14, NR0B2, RECK, CUL1, RAE1, ENC1, YARS1, RRP1, TNFSF11, STC2, USO1,
NPFF, HSD17B6, PTCH2, SOCS1, DYNLL1, TNKS, IRS2, EIF3I, B4GALT3, RIPK1, TNFSF9, ADAM23, PABPC4, SNAP23, TNFRSF10B, TRIM24, IL18R1, CDKL1, IQGAP1, HCAR3, KAT2B, CDK5R1, APLN, PER3, PER2,
SYNJ1, FUBP1, ENDOU, HERC2, SNURF, RAB29, BTRC, RNF8, ARTN, SART1, USP14, P2RX6, KCNQ4, HGS, ARHGEF2, LGI1, DLGAP1, MSC, CRLF1, DHRS3, MAPKAPK2, PIWIL1, S1PR2, ASIC3, MMP20,
ADIPOQ, ECEL1, ITM2B, GSTO1, EIF2AK3, ATG5, ROCK2, SLC25A27, TBPL1, EEF1E1, TMEM59, BAG2, CIRSR, BCAR1, CLOCK, APOBEC3B, NCOR2, RGS6, ISG15, DEPDC5, N4BP1, ECE2, DOCK4, SART3, HDAC4,
PCLAF, MATR3, DLGAP5, CUL7, GAB2, POM121, FIG4, WASHC5, SRGAP3, ARNT2, SLC23A2, RBX1, HNRNPDL, SCO2, AKT3, NAALADL1, PARP2, PARP3, SH2D3C, EDIL3, TSPAN5, TSPAN3, ACTR1B, TRAP1, NAMPT,
TOB1, EBI3, CEBPZ, ZNF197, SERF2, MPHOSPH9, FLOT1, GPA33, LRRC17, HNRNPR, RAMP1, PAK4, CTPP, TNIP1, B3GNT3, WARS2, SEMA3A, TUBB3, TUBB4A, CPQ, RAPGEF3, YAP1, RBM14, C1D, MCRS1,
FST, SLC9A6, NXF1, SYNCRIP, STK25, DEAF1, CHERP, ATG7, CXCL13, ARFGEF2, SLC34A2, MRPL28, MTHFS, SMC2, HEXIM1, TXNIP, PDPN, POSTN, RGS14, IGF2BP1, CAMKK2, EBP, GMEB1, YME1L1, STAG2,
NCKAP1, WASF3, FRS2, PPP1R13L, PGRMC1, SMR3B, C1QL1, RAB10, TCERG1, EHMT2, SUB1, PRDX3, SEC61B, TMED2, LMAN2, CKAP4, IMMT, SDS, TLK2, ADAP1, CNMD, UBE2C, RAPGEF4, STMN2, TPPP,
WDR5, ADAMTS13, ATE1, PTPRT, PTP4A3, BAZ2A, WIF1, TREX1, MGLL, PHLDA1, SBNO2, SNW1, P2RX2, TRIM32, NT5C2, FAIM2, CNOT1, KDM4B, WDTC1, SMG1, NMNAT2, ERP44, RRP1B, CUL9, STAB1,
JMJD6, PLCB1, CAMSAP2, WWC1, AGTPBP1, SYNM, USP24, ARHGEF18, ATP13A2, SIRT5, SIRT4, NCS1, HEY1, QPRT, PES1, SUZ12, CABIN1, ZNF281, SEC14L2, ZNF346, PADI4, AMACR, CD2AP, PPP1R15A, AIPL1,
QPCT, GCA, BAMBI, CHRDL2, WWTR1, SIN3A, KANK2, SH2B1, CHMP2B, LRP10, WSB1, PRPF31, KIFBP, PHGDH, FBXL5, FBXO5, ERAL1, FGF21, HSPB8, INTS6, AGO1, MYEOV, PABPC1P1, RNF11, BEX3,
CACYBP, AGO2, GLS2, MCAT, HTRA2, MAT2B, TOR2A, EML4, IGHV1-12, DLL1, MCTS1, SETD2, SCG3, NXT1, PYCARD, GRHL1, SENP1, EEF2K, PCDHB1, UBQLN1, NOP53, SCAPER, RRM2B, GALNT9, SLC45A1,
TAS2R16, TAS2R13, TAS2R10, ASCC1, PI15, LAP3, ATL1, APH1A, COPS4, CRBN, DUSP13B, IGF2-AS, PHF20, CCDC174, CEND1, RSRC1, NGRN, ATRAID, LCMT1, VCX3A, GTSE1, PCF11, TPPP3, NLK, BCL11A,
TPCN1, BCO1, FAM3B, TLR9, NANS, ERRFI1, NLGN3, DNAJC10, XRN1, KRT20, DDX4, NDUFB11, HES2, OTUD4, AHI1, APTX, CC2D1A, QRICH1, BCOR, DUSP23, SDHAF2, TESC, LAMTOR1, SLC52A1, FANCL,
SBNO1, IMP3, RHOT1, ZNF331, ASIC4, SLC30A10, SOX6, ITLN1, POMGNT1, AMBRA1, LYAR, VPS35, PAG1, SELENOS, BRK1, CISD1, PSENEN, ASH1L, ZKSCAN7, UNC45A, SULF2, CFC1, CTNNBL1, BEX4, CYP26B1,
ASAH2, NPDC1, RETN, SPHK2, COXFA4L2, XAB2, CTNNBIP1, PDXP, TWSG1, CD177, PAK5, VANGL2, CBX8, BIRC6, PLEKHG5, TENM2, XPO5, HACE1, SEMA6A, STIM2, HCN3, HES4, CCAR2, PTBP2, UBL5,
BACH2, NIF3L1, GAS5, NEUROG2, ERVK-6, TSPYL2, GOLPH3, SMOC1, LRRC4, SLC39A8, ERAP2, NSD1, ZMAT3, GMCL1, GMCL2, HHIP, GIGYF1, PDIA2, BCL11B, RTN4R, AACS, RASL11B, TRPM8, ASPSCR1, FTO,
CHAC1, DHX58, SLC52A2, GALNT14, TIPE2, MCPH1, SUGCT, CLMN, HDAC11, GGNBP2, ATAT1, PANK2, EDC3, CHD9, NAA50, WDR26, PPP1R2C, ASXL3, GDPD5, STMN4, NDEL1, TXNDC5, CLPB, MAP1LC3B, MED25,
RAB1B, CCM2, CTTNBP2, MAGT1, NOA1, PHF6, VMA22, LZIC, DOT1L, SYVN1, MCHR2, KDM2B, LOXL3, TXNDC17, RIOX2, PTPN5, ZSCAN10, MASTL, RITA1, SNHG7, DCLK3, PNPT1, NAV1, NAV2, UBE3B,
SHF, MCU, LRSAM1, UBXN11, SLFN11, ACY3, NDUFAF2, MTG1, SCGB3A1, FOXP2, EGLN3, CAVIN3, NACC1, CDCA5, HENMT1, CYGB, ESCO1, OSBPL1A, RBP7, LRG1, EXOSC6, TMEM132D, H4C16, TPPP2, MFSD12,
HSPB6, OSCP1, TSACC, CMPK2, NEU4, IL31RA, NCOA7, PACRG, RALYL, HDX, CTCFL, NRSN1, SIRPA, PIWIL4, PRIMA1, PWAR1, MGAT5B, C1orf52, COMMD1, GAREM2, LINC01010, NKAIN2, CDCA2, DNAAF4, PRICKLE2,
RASSF6, QSOX2, CRYGEP, RDM1, CMYA5, C9orf72, TBCEL, REEP3, ARMC12, LEMD2, FNDC5, NEGR1, SEC14L3, NPAS4, NEAT1, FOXR1, LYPD5, ALKAL2, FRYL, MROCKI, DLX6-AS1, TRIM59, CLEC4D, RAB7B, HSR,
TAS2R62P, TFAP2E, GADL1, RD3, NBPF7P, ARSH, TUBB2B, RAB15, CENPS, RTL1, MIR100HG, SH2D5, NBPF17P, MIR10B, MIR122, MIR125B1, MIR128-1, MIR134, MIR141, MIR144, MIR145, MIR15A, MIR15B, MIR18A, MIR181A2,
MIR182, MIR185, MIR192, MIR19A, MIR200B, MIR203A, MIR206, MIR211, MIR22, MIR223, MIR24-1, MIR25, MIR27A, MIR27B, MIR29A, MIR296, MIR29C, MIR30A, MIR92A1, DDI1, MIR323A, MIR340, MIR342, MIR376C, MIR373,
CISD2, MIR375, MIR381, MIR424, DUXAP9, SSX4B, MIR449A, H4C15, MIR362, MIR363, MIR451A, MIR488, MIR202, MIR432, MIR494, MIR193B, MIR520F, MIR517A, MIR503, MIR506, RASSF10, NORAD, PRB2, LGALS7B, IQCJ,
MIR572, MIR580, MIR591, MIR595, MIR653, MIR659, MIR663A, SSX2B, MEMO1P1, CDK11A, CCR2, MIR675, MIR665, MIR708, MIR885, C20orf181, KIR2DS2, MIR1246, MIR1247, MIR1303, PCNA-AS1, MIR3934, TGFBR3L, RBM14-RBM4, CENPS-CORT,
BCL2L2-PABPN1, P2RX5-TAX1BP3, MIR4487, ERVK-20, H3P12, PINK1-AS, FOXD3-AS1, ETS1-AS1, LOC102724250, LINC02210-CRHR1, UPK3B, CNE-2, EEF1AKMT4-ECE2, LOC110806263, H3P9, H3P19, H3P40
